Set: increased susceptibility to induced colitis
Species: Mus musculus (genes given as human orthologs)
Database: Harmonizome dataset MPO Gene-Phenotype Associations
Description: increased severity or induction threshold of colitis upon treatment of an organism with intestinal inflammation agents such as dextran sodium sulfate (DSS) (Mammalian Phenotype Ontology, MP_0008537)
Link: http://www.informatics.jax.org/searches/Phat.cgi?id=MP:0008537
Set type: phenotype
Association: gene-phenotype associations from phenotyping studies of knockout mice
Measurement: association by various assays depending on phenotype

Genes (64):
IL22, EREG, RETNLB, IL10RA, IL6, ADAM17, CYLD, VDR, DMBT1, APOA4, TLR2, NOD2, TLR5, IL10, GCNT3, TKTL1, PGLYRP2, MEP1A, IL17A, MUC2, IL33, PGLYRP3, PGLYRP1, CCR2, ANXA1,
RIGI, MYD88, NLRP12, PTGS1, RASA1, TRPV5, PTGS2, IL18, SIGIRR, TNFAIP3, MST1, TLR9, NFIL3, NFE2L2, ZNF148, FFAR2, YIPF6, TFF3, IL6ST, PGLYRP4, TBX21, BTK, B3GNT6, NFKBID, NLRP6,
TIGAR, MBTPS1, ERN2, PYCARD, ABCC4, IL17RE, GPR15, AGR2, NR5A2, AQP3, IL23A, ATG16L1, MMP7, TP53INP1
